GO term: bone resorption
Species: Homo sapiens
Database: Gene Ontology annotations
Description: The process in which specialized cells known as osteoclasts degrade the organic and inorganic portions of bone, and endocytose and transport the degradation products.
Identifier: GO:0045453
Parent terms: is a tissue homeostasis; part of bone remodeling
Aspect: biological process
Evidence codes: IBA biological aspect of ancestor; IDA direct assay; IEA electronic annotation; IMP mutant phenotype; ISS sequence or structural similarity; NAS non-traceable author statement; TAS traceable author statement

Genes annotated directly (17):
- ACP5 (acid phosphatase 5, tartrate resistant): involved in, IBA
- ADCY6 (adenylate cyclase 6): involved in, NAS PMID:8225186
- GNAQ (G protein subunit alpha q): involved in, NAS PMID:23516330
- GNAS (GNAS complex locus): involved in, NAS PMID:8225186
- GPR55 (G protein-coupled receptor 55): involved in, IDA PMID:19805329
- IL7 (interleukin 7): involved in, ISS
- PRKACA (protein kinase cAMP-activated catalytic subunit alpha): involved in, IDA PMID:8225186
- PTH (parathyroid hormone): involved in, NAS PMID:15080150; IDA PMID:9797718
- PTH1R (parathyroid hormone 1 receptor): involved in, IDA PMID:9797718
- PTK2B (protein tyrosine kinase 2 beta): involved in, ISS; IEA
- RAB3D (RAB3D, member RAS oncogene family): involved in, IDA (occurs in osteoclast) PMID:21262767
- RAC2 (Rac family small GTPase 2): involved in, IEA
- SRC (SRC proto-oncogene, non-receptor tyrosine kinase): involved in, ISS; IEA
- TNFSF11 (TNF superfamily member 11): involved in, IDA PMID:9730902
- TPP1 (tripeptidyl peptidase 1): involved in, IMP PMID:8215436
- TRAF6 (TNF receptor associated factor 6): involved in, IEA
- ZNF675 (zinc finger protein 675): involved in, TAS PMID:11751921
